Organism: Bos taurus
Source: Gene Ontology annotations
Aspect: molecular function
Evidence codes: IEA electronic annotation

Genes annotated directly (2):
- ACSM1 (acyl-CoA synthetase medium chain family member 1): enables, IEA
- ACSS3 (acyl-CoA synthetase short chain family member 3): enables, IEA

Further genes annotated to more specific terms (2):
ACSS1, ACSS2

GO term: short-chain fatty acid-CoA ligase activity
Catalysis of the reaction: a short-chain fatty acid + ATP + CoA = a short-chain fatty acyl-CoA + AMP + diphosphate. A short-chain fatty acid has an aliphatic tail containing fewer than 6 carbons.
Identifier: GO:0031955
Synonyms: short-chain fatty-acid-CoA ligase activity; short-chain-fatty-acid-CoA ligase activity
Parent terms: is a fatty acid-CoA ligase activity
Child terms with annotated genes: propionate-CoA ligase activity (3)
